transporter complex
Rattus norvegicus, Gene Ontology annotations

A protein complex facilitating transport of molecules (proteins, small molecules, nucleic acids) into, out of or within a cell, or between cells.

Identifier: GO:1990351
Parent terms: is a protein-containing complex
Child terms with annotated genes: transmembrane transporter complex (465); glucose transporter complex (1); peroxisomal importomer complex (2); phospholipid-translocating ATPase complex (13); intermembrane lipid transporter complex (5)
Aspect: cellular component
Further genes annotated only to more specific terms: 484
Evidence codes: IEA electronic annotation; ISO sequence orthology

Genes annotated directly (4):
- Slc9a1 (solute carrier family 9 member A1): part of, IEA; ISO
- Chp1 (calcineurin-like EF-hand protein 1): part of, ISO
- Ergic3 (ERGIC and golgi 3): part of, IEA; ISO
- Ergic2 (ERGIC and golgi 2): part of, IEA; ISO
